ADNP (activity dependent neuroprotector homeobox)
Homo sapiens, TFLink, small- and large-scale evidence

Targets (958):
NMUR1, RELCH, FBXW5, ZCCHC17, PRX, WDR12, GTF2E1, JAML, N4BP1, C19orf25, COL15A1, SHFL, TMEM214, TPK1, BTF3, BTN3A1, FLII, KEAP1, ANO8, SPAG9, NFE2L2, ZNF184, PNKP, RANBP9, ABCA10,
TSPO, COL18A1, PTPRA, CCDC120, PHLDB3, MRPS15, TAF1C, SRXN1, WDR43, ZNF500, GRSF1, WASF2, ALDH3B1, PLEKHG2, ZNF217, EPS15, ZNF839, NICN1, EXD1, MBNL1, DTD1, NODAL, TRABD, PHLDB1, SLC22A8,
CDK9, VEPH1, LRRC37B, TRIM41, ATP8A2, CSF3R, TFB1M, ANG, PDK1, H4C1, TMEM42, TCF3, TM4SF19, NSL1, TULP1, CABLES2, NOM1, XKR8, USP35, PAK4, ICMT, RPS14, ABCB9, NDE1, CCDC117,
ACTR1B, TUFM, PKD2L2, RABEPK, MRPL34, AXDND1, ANO6, NUCKS1, AP4M1, CERS5, SPTBN4, SLCO2B1, LRTOMT, CCT4, CFAP107, PNN, MEGF9, HGFAC, ZFP36L1, CHMP6, FOXK2, CIITA, ATCAY, PIGU, IL40,
LRP10, MACF1, MYO1H, GGT1, HJV, RNF185, RAPGEF1, KPNB1, WIPF2, TPM4, RUNX3, DENND6A, TESC, RPL36, WDR82, KRT4, RNASE4, CCDC43, NIF3L1, NCLN, MEGF8, UNC93B1, SLC25A42, NIPA2, ATP6V0E1,
ATP6AP1L, RILPL2, RAB4B, DDX54, ELOF1, CTDSP1, GADD45GIP1, NR2F6, NDUFA3, WNT11, SLC29A2, COMP, PDLIM7, EPB42, IL21R, H2AC4, RANBP1, RASSF5, ACTR3, FBXO27, FXN, CATSPER1, TENT2, TFAM, ZGLP1,
FBXL19, ABT1, B4GALT4, CLU, CD209, VSTM2L, PLD1, C5AR2, RERE, EEF1AKMT1, FANCC, BCL9, RIF1, ZNF764, RALB, ZNF524, CTR9, PSMB2, HERC1, TYROBP, FAM222A, GTF3C1, EIF2B2, STK17B, CHRNA2,
CNGB1, CTSB, CEACAM19, DDX60L, TOR1A, SEPTIN9, ATP5F1D, TNS4, DPP9, SLC44A1, LDLRAP1, SYNPO2L, CHRD, FMC1, ZNF638, KDM3A, IFI30, CDA, CDC45, MEF2B, RAVER1, MPHOSPH10, MACROD1, UNC13A, MARK4,
ANAPC15, ADAMTS10, PAM16, WDR53, UBASH3A, APBA3, ZSCAN26, WDR45, ATG14, CPSF4, PPP6C, RAN, CTTN, RAB11B, GTF2E2, EGLN2, RAP1GAP, ELAVL1, NACC1, TAF7, MCOLN1, USP48, CNTNAP1, SCNN1D, SMPD4,
HIVEP2, MATN1, CEBPG, PRKD2, SLC25A20, HTR6, METTL23, RNF14, PDLIM1, QDPR, SRCIN1, ALX4, ARID3A, AARS1, TRIM7, LILRB4, ADCY6, NDUFA6, RPL6, RPS6, TMEM161A, SYMPK, FLVCR1, ADAT3, ATP6V0E2,
H3C1, MYO15A, CSNK2A2, NDST1, ACTN4, IL5, SAT1, NGEF, ZZEF1, ZNF207, ZNF582, CCNT1, SLC25A24, CIROZ, UBXN4, EPHB4, UBE2V2, CMBL, FLCN, CD276, CD151, FBXW9, RPL37A, GPR108, PARP15,
TMEM98, SMARCC2, CAND2, MIPOL1, PLCB3, NCCRP1, GNG7, LCP2, GSN, C8G, SPTBN5, PROSER2, HDGFL3, CFAP57, CORO1C, LDLRAD2, RBM12B, RPS29, SUCNR1, MRPL39, MRGBP, H2BC12, C1orf167, BICRAL, HPS4,
B3GNT3, KRT15, ADCY7, TMEM35B, PITPNA, TMEFF1, DIPK1B, GSTA4, HNRNPK, PSME2, TMUB2, RABGGTA, TIA1, ELANE, CYP4F12, PRSS16, SUSD3, SLC27A4, MED1, HMMR, DGAT2, RNASE11, CTSS, MCM7, FCGR2A,
ZSCAN25, FBN3, HKDC1, TACSTD2, PHLDA2, PRRT3, CLPP, EVI2B, CDIN1, SETD1A, NBEAL1, CACNG5, PALM, ANAPC5, ITPKC, UBE2F-SCLY, PRKACA, DNAI4, CFAP157, TRIM67, IDH3A, UBE2F, COQ6, PRXL2C, UBE2I,
NDUFAB1, ZDHHC24, RIOK3, FOSL1, ZNF263, ASS1, ACTN3, LAPTM5, SYN1, RITA1, CHCHD10, CACTIN, ALDH16A1, LIMS1, RAP2B, TRMT1, SNN, GATA1, NCAPH, APOO, RBM47, FCHO1, UBFD1, AKT2, NENF,
CCDC187, GMPR, GDPD5, KANSL2, KMT5A, IZUMO4, CUTC, ISCA1, ILF2, AK8, CDC42BPG, MAPRE1, CPT1C, PRKCD, UBR5, RPS18, TMED2, ABR, CHST12, TKT, SPINT2, ARSK, SNPH, PCSK4, GABPB2,
FRRS1, B2M, SNUPN, ALKBH7, PRMT1, SLC38A10, STXBP3, YIF1B, USB1, SUPT4H1, ERFL, PSMB6, POLD1, KIF16B, CYGB, PDE4A, PCGF2, TBC1D10A, ARHGAP45, CCDC61, RAB2A, PHF19, RBM4B, ZNF3, TRMT2A,
ZFP69, ATP6V1E1, MOSPD3, OGG1, KLRG1, NKPD1, C19orf85, ADCY9, GFI1B, CCDC22, DMAC2, ATE1, SHD, BEGAIN, SLC2A1, SELPLG, GEMIN6, LASP1, M6PR, NEDD1, ILRUN, P2RY6, CD47, AP3S2, SHANK1,
TMC8, TRAPPC14, AP2A2, PLA2G4E, OBSL1, MAPKAPK5, GORAB, ASAP3, GCKR, SPC24, COL27A1, EML2, MAST3, BCAR3, GNB4, PSMD9, CYRIB, PLAUR, RPL18, RCC1, RTF1, PKN1, NOP10, DACT3, PTK2B,
FAM193B, NCOR2, TP53I11, FXYD7, PPIA, NPFFR1, VIRMA, GRAP2, ACTL6A, POLR1G, CHD2, ZDHHC12, VARS2, MEOX1, DRG2, POLG, SCARB1, MFSD12, ZNF24, ZNF200, HS2ST1, PIK3AP1, ADGRE1, POLR3E, MOK,
ARAF, NOSIP, TREX2, NFE2, PADI4, CCDC194, DAGLB, GK5, CSH1, GPR17, RHEB, LRBA, HAUS7, BCO2, NECTIN2, SARDH, SRC, ZC3H14, CERS2, UBE4A, HPS1, AKR7A2, CEP164, MAPT, SNRPC,
MADCAM1, SPMIP3, PLIN3, ATP6V0A2, NCOA7, PAXX, COQ3, EHBP1L1, GADD45B, CSMD1, MRPL54, PDCL, VPS45, APOC1, SLF2, FNDC4, GPR160, OPN1SW, MATR3, STAG2, GTF2H4, MAP1LC3B, MS4A2, PHYH, ID1,
TIPARP, SNIP1, ATF1, GDF15, TMPRSS6, DNHD1, ABHD16A, FOXA3, GAMT, NDEL1, ZNF227, SMYD3, ABHD5, TLE2, ACOX2, PRUNE1, ENTHD1, CORO7, IL12RB1, SNX29, ARRDC2, CARHSP1, SRPK1, SLC4A8, RHBDF2,
PIK3R2, PKN2, RAC1, MBD4, FAABTP, ALDH1A1, CYB5D2, TTC19, ZBTB35, MYEOV, EPB41, DNASE2, SIRT4, ALOX12, CNN1, DHX15, OSBPL5, ADRM1, FAM168B, PPIG, SUOX, JAGN1, METTL14, HSCB, MPO,
SYT3, HK1, HMGN2, DPP3, KDSR, ANAPC16, ACBD6, CCR10, C2orf42, CIZ1, SP6, HPRT1, DIO1, ALOXE3, BRAT1, OR2AT4, CDH5, MRTO4, ZNF510, TPP2, MIDN, NCAM2, NUDT21, SPATA2, TMEM134,
ECHDC2, C1QTNF6, AKNA, TMEM91, PCCB, TIMM17A, SMU1, PSMB3, MATK, TJP3, MOSPD2, STX1A, DAZAP1, CSK, CASTOR1, IL33R, MAP3K10, NFIC, TMEM40, NCOA1, LAT, NIBAN2, PTP4A2, CDC42, AQP1,
KXD1, KCTD21, MGAT1, GRIP2, PHOSPHO1, POFUT1, DMPK, KIAA0586, AKNAD1, LLGL2, RIOX1, PNPLA4, ABCC1, LGALS1, XRCC1, TMED1, SEZ6, CTPS1, LSM12, SLC25A23, SAR1A, PGPEP1, L3MBTL3, ENAM, SAE1,
MUL1, TYW5, DCAF6, HSD17B11, HPS6, CDC50A, KLK15, SPOCD1, PLAGL2, H6PD, KCMF1, CDT1, ZBTB38, DNALI1, OAT, NECAB2, SLC30A6, RANBP3, EXOC3L4, CELA2B, R3HDM1, MYO18B, CASP10, AP3B1, EIF5A,
ISG20, TK1, CRYBB1, GSDME, SYCN, BRAP, BCL3, DCHS1, NR6A1, TSC1, PLA2G12A, CCR5, UQCC3, SYT11, MYO15B, TMC6, ZMIZ1, SPPL2C, FBLIM1, TIMM9, HES4, CAT, NEBL, SCN1B, POLR1B,
RAB27A, CWC15, COASY, BZW1, UVRAG, NUTM1, XPO5, MARF1, ZBTB6, CRADD, CACNA1I, MED18, DHRS12, KTN1, PI4K2A, TARS2, MAP1S, HPN, KANK2, LPAR2, SCAMP4, ARPC4-TTLL3, ALDH8A1, UBE2Q1, FEM1A,
SMARCD2, FCGRT, LTAP1, RPS6KA1, TFB2M, TIMP1, EVA1B, HEATR3, NAGS, KANSL3, COPB2, PDGFRB, PFAS, COX20, CRTAP, F2, RNF31, ATP5MC1, SWSAP1, SUPV3L1, ITGB4, LGALS4, ITGA3, EPHB2, ZW10,
ACTL8, ANKRD13C, CGB2, DOK4, CTDSPL2, CAMK1, GPSM2, ZC3H6, NAV2, LUC7L2, ARPC4, RPS24, ADAMTSL5, C8orf76, ZBTB5, NAA20, SIPA1L3, RAB11FIP1, FHIP1B, RHOD, PUS7L, ZBED11, IRF2BP1, COPG1, DNAAF3,
KSR1, FKBP1A, GPR68, NDUFS7, H2BC14, RWDD2B, DNM2, ZSCAN10, NEK6, TRGJP, KLHL41, CIBAR2, TXN, SMAD3, TRMO, DDX31, NOX1, GABARAPL1, PAOX, AARS2, LRRC61, ATP5IF1, ADAMTS14, KATNB1, MRC2,
CACNA1A, MFSD6, SIL1, TOX2, HACL2, VPS72, UBA3, ENC1, HMGN4, HMCN2, AAAS, CLASRP, VPS37D, CDK5RAP2, SORBS1, VSTM4, TNFSF9, PLLP, PTPRS, BCL9L, ECE1, NBEAL2, SEMA7A, KIF2C, ZBED8L,
PPID, OSCAR, KDM3B, DOT1L, SNRNP25, CHP1, EAPP, SREBF2, SDHAF4, DPF1, WSCD2, SLC1A6, FBXO22, PRMT5, MRPL35, MYOM3, SLC60A2, LRG1, PIGBOS1, CLLU1-AS1, EHD2, FGF17, PPAN, MLLT1, PHTF2,
SERINC5, NATD1, KASH5, OAS3, GAREM2, RASAL1, ZNF346, CARF, KDM4B, ZNF234, TCTA, STARD9, GTPBP3, EARS2, ELK3, NLRX1, MICALL2, PLBD2, EEF2K, CHST2, RNF114, KCNK5, HNRNPM, RAB5C, SGSM1,
SYCP2L, PEX14, ARHGEF1, EMID1, VAV1, RASGRP2, UTP25, CC2D1A, ADA, CCNB1IP1, PLK4, ATP8B3, NOVA2, TCEA1, PDCD2L, ASH1L, MFNG, DDA1, MCAM, PALM3, CACNA1F, MTCL2, LY96, SEMA4B, LOXL4,
MRPL48, ST6GALNAC6, ZNF175, ARNT, COX11, FBLN2, ADGRB2, CLCC1, AXL, ROM1, CYTL1, TMEM119, ZSWIM4, SIRT1, PKN3, TXNRD1, TNFRSF10A, ZNF579, PLPP3, GNPTAB, CRYBA4, MAP3K21, MINDY1, LMTK3, CDC25B,
MTURN, SLC29A3, PYGM, GIT1, GP9, ICAM1, TMEM92, TBX6
